negative regulation of pancreatic juice secretion
Homo sapiens, Gene Ontology annotations

Any process that decreases the rate, frequency or extent of pancreatic juice secretion, the regulated release of pancreatic juice by the exocrine pancreas into the upper part of the intestine.

Identifier: GO:0090188
Parent terms: is a negative regulation of secretion; is a negative regulation of digestive system process; is a regulation of pancreatic juice secretion
Regulates: negatively regulates pancreatic juice secretion
Aspect: biological process
Evidence codes: IEA electronic annotation; ISS sequence or structural similarity

Genes annotated directly (3):
- NR1H3 (nuclear receptor subfamily 1 group H member 3): involved in, ISS; IEA
- STK39 (serine/threonine kinase 39): involved in, IEA
- WNK3 (WNK lysine deficient protein kinase 3): involved in, IEA
